Set: sox8
Species: Homo sapiens
Database: Harmonizome dataset GeneRIF Biological Term Annotations
Description: SRY (sex determining region Y)-box 8. This gene encodes a member of the SOX (SRY-related HMG-box) family of transcription factors involved in the regulation of embryonic development and in the determination of the cell fate. The encoded protein may act as a transcriptional activator after forming a protein complex with other proteins. This protein may be involved in brain development and function. Haploinsufficiency for this protein may contribute to the mental retardation found in haemoglobin H-related mental retardation (ART-16 syndrome). [provided by RefSeq, Jul 2008] (NCBI Entrez Gene Database, 30812)
Set type: biological term
Association: gene-biological term associations from literature-supported statements describing functions of genes
Measurement: association by literature curation

Genes (2):
SOX8, SOX10
